Organism: Homo sapiens
Source: Alliance of Genome Resources disease annotations
Evidence codes: IAGP association of genotype and phenotype

Associated genes (1):
- GATA1 (GATA binding protein 1): implicated, IAGP

Disease: congenital nonspherocytic hemolytic anemia 9
A congenital nonspherocytic hemolytic anemia that has material basis in hemizygous or heterozygous mutation in the GATA1 gene on chromosome Xp11.
Identifier: DOID:0051008
Synonyms: CNSHA9; HAEADA; Hemolytic Anemia due to Elevated Adenosine Deaminase; Hemolytic Anemia due to Elevated Erythrocyte ADA
Parent terms: is a X-linked recessive disease; is a congenital nonspherocytic hemolytic anemia
